# D-Arginine and D-Ornithine Metabolism

Organism: Rattus norvegicus
Source: PathWhiz, Enrichment Map gene sets
Note: members projected from human orthologs

Genes (1):
Dao

Identifier: PW000019
